GO term: positive regulation of neuron maturation
Species: Sus scrofa
Database: Gene Ontology annotations
Description: Any process that activates or increases the frequency, rate or extent of neuron maturation.
Identifier: GO:0014042
Synonyms: up regulation of neuron maturation; up-regulation of neuron maturation; upregulation of neuron maturation
Parent terms: is a regulation of neuron maturation; is a positive regulation of cell maturation
Regulates: positively regulates neuron maturation
Aspect: biological process
Evidence codes: IEA electronic annotation

Genes annotated directly (1):
- MAP3K13 (mitogen-activated protein kinase kinase kinase 13): involved in, IEA
